Organism: Canis lupus familiaris
Source: Gene Ontology annotations
Aspect: biological process
Evidence codes: IBA biological aspect of ancestor; IDA direct assay; IEA electronic annotation

Genes annotated directly (3):
- SLC2A13 (solute carrier family 2 member 13): involved in, IBA; IEA
- SLC5A11 (solute carrier family 5 member 11): involved in, IEA
- SLC5A3 (solute carrier family 5 member 3): involved in, IDA PMID:7537337; IEA

GO term: myo-inositol transport
The directed movement of myo-inositol into, out of or within a cell, or between cells, by means of some agent such as a transporter or pore. Myo-inositol is 1,2,3,4,5/4,6-cyclohexanehexol, a growth factor for animals and microorganisms.
Identifier: GO:0015798
Synonyms: vitamin Bh transport
Parent terms: is a organic hydroxy compound transport
